# abnormal endocrine pancreas development

Organism: Mus musculus (genes given as human orthologs)
Source: Harmonizome dataset MPO Gene-Phenotype Associations
Set type: phenotype
Association: gene-phenotype associations from phenotyping studies of knockout mice
Measurement: association by various assays depending on phenotype

anomaly in the formation of the smaller portion of the pancreas that secretes a number of hormones into the blood stream that are produced by the cells in the islets of Langerhans (Mammalian Phenotype Ontology, MP_0011932)

Genes (12):
CACNA1D GDF11 ILDR2 INSM1 MAFB NKX2-2 PAX6 PCSK2 PDX1 SEC23B SEL1L TLE3

Link: http://www.informatics.jax.org/searches/Phat.cgi?id=MP:0011932
